GO term: aspartate family amino acid biosynthetic process
Species: Candida parapsilosis CDC317
Database: Gene Ontology annotations
Description: The chemical reactions and pathways resulting in the formation of L-aspartate or any of the amino acids synthesised from it (L-asparagine, L-lysine, L-methionine, L-threonine and L-isoleucine).
Identifier: GO:0009067
Synonyms: aspartate family amino acid anabolism; aspartate family amino acid biosynthesis; aspartate family amino acid formation; aspartate family amino acid synthesis
Parent terms: is a amino acid biosynthetic process; is a proteinogenic amino acid biosynthetic process
Child terms with annotated genes: L-lysine biosynthetic process (7); L-methionine biosynthetic process (4); L-isoleucine biosynthetic process (3)
Aspect: biological process
Evidence codes: IEA electronic annotation

Genes annotated directly (1):
- HOM6 (homoserine dehydrogenase): acts upstream of or within, IEA

Further genes annotated to more specific terms (14):
LYS12, MET6, ILV3, ILV2, LYS22, CPAR2_404160, LYS4, LYS2, LYS9, CPAR2_213400, LYS1, LYS21, MET2, BAT21
